Organism: Mus musculus
Source: Gene Ontology annotations
Aspect: cellular component
Evidence codes: IBA biological aspect of ancestor; IDA direct assay

Genes annotated directly (5):
- Psmb8 (proteasome (prosome, macropain) subunit, beta type 8 (large multifunctional peptidase 7)): part of, IDA PMID:23706739
- Psmb10 (proteasome (prosome, macropain) subunit, beta type 10): part of, IDA PMID:23706739
- Psme4 (proteasome (prosome, macropain) activator subunit 4): part of, IDA PMID:23706739; IBA
- Psmb9 (proteasome (prosome, macropain) subunit, beta type 9 (large multifunctional peptidase 2)): part of, IDA PMID:23706739
- Psma8 (proteasome subunit alpha 8): part of, IDA PMID:23706739; IDA PMID:31358751; IDA PMID:31437213

GO term: spermatoproteasome complex
A proteasome specifically found in mammalian testis. Contains the proteasome activator PA200 in the regulatory particle, and beta1i, beta2i, beta5i and/or alpha4s in the core (20S) subunit. Beta1i, beta2i and beta5i are inducible catalytic subunits, closely related to beta1, beta2 and beta5. Alpha4s is a sperm-specific 20S subunit, but unlike other alternative 20S subunits alpha4s lies in the outer alpha-ring and lacks catalytic activity.
Identifier: GO:1990111
Parent terms: is a proteasome complex
